TMEM134 (Homo sapiens): relations recorded in curated interaction databases

TMEM134 interacts with ATP2B2 (BioGRID) [PMID 33961781]; CLN8 (BioGRID) [PMID 23142642]; ELAVL1 (BioGRID) [PMID 19322201]; ERBB2 (IntAct/BioGRID) [PMID 31980649]; ERBB3 (IntAct/BioGRID) [PMID 31980649]; ERBB4 (IntAct/BioGRID) [PMID 31980649]; GNB2 (BioGRID) [PMID 33961781]; IP6K1 (BioGRID) [PMID 33961781]; POTEI (BioGRID) [PMID 33961781]; SLC22A2 (BioGRID) [PMID 31318583]; UBE4A (BioGRID) [PMID 33961781]; UBXN4 (BioGRID) [PMID 33961781]; USP20 (BioGRID) [PMID 33961781]; USP33 (BioGRID) [PMID 33961781]; VKORC1 (BioGRID) [PMID 21103663]; WLS (IntAct) [PMID 28734904, 31286866].